HP_VEIN_OF_GALEN_ANEURYSMAL_MALFORMATION
Homo sapiens, MSigDB 2026.2.Hs, Human Phenotype Ontology

Vein of Galen aneurysmal malformation. Vein of Galen aneurysmal malformation is a choroidal type of arteriovenous malformation that develops between 6 and 11 weeks of gestation. It results from 1 or more arteriovenous fistulas shunting blood toward the prosencephalic vein of Markowski, the embryonic precursor of the vein of Galen. This abnormal shunt leads to progressive dilation of the vein and prevents its involution and subsequent development into the vein of Galen. [https://orcid.org/0000-0002-0003-6754, PMID:32706613, PMID:33168212]

Exact source: HP:0030713

Members (6):
- AMOTL1 (angiomotin like 1)
- EDN1 (endothelin 1)
- EPHB4 (EPH receptor B4)
- GNAI3 (G protein subunit alpha i3)
- KLHL20 (kelch like family member 20)
- PLCB4 (phospholipase C beta 4)
